Organism: Homo sapiens
Source: GeneSigDB
Tissue: Viral
Study organism: Human
Platform: Incyte Genomics
Source paper: PMID 11834723, Table1b1

Genes (5):
FGA, GRB14, PEG10, SERPINA3, UCHL1

Signature: Viral_Naiki02_6genes
TABLE I Genes in which expression was altered more than 2-fold Genes down-regulated by HNF-4alpha; *NF  not found in this list.
